Disease: cerebrooculofacioskeletal syndrome 3
Species: Xenopus tropicalis
Database: Alliance of Genome Resources disease annotations
Description: A cerebrooculofacioskeletal syndrome that has material basis in homozygous mutation in the ERCC5 gene on chromosome 13q33.
Identifier: DOID:0080913
Synonyms: COFS3
Parent terms: is a cerebrooculofacioskeletal syndrome
Evidence codes: IEA electronic annotation

Associated genes (1):
- ercc5 (excision repair cross-complementation group 5): implicated via orthology, IEA based on ERCC5 (Hsa)
